# MP_THICK_MITRAL_VALVE_CUSPS

Organism: Mus musculus
Source: MSigDB 2026.2.Mm, Mammalian Phenotype Ontology

an increase in the ratio of the mitral valve cusp wall thickness to the atrioventricular septum thickness

Members (9):
Efna1, Cybb, Efnb2, Hey2, Dock1, Foxm1, Ntf3, Cxcr4, Dchs1

Exact source: MP:0010617
